Organism: Xenopus laevis
Source: Gene Ontology annotations
Aspect: molecular function
Evidence codes: IEA electronic annotation

Genes annotated directly: enables, IEA (5):
ckmt1b.S, ckm.L, ckm.S, ckb.L, ckmt1b.L

GO term: phosphotransferase activity, nitrogenous group as acceptor
Catalysis of the transfer of a phosphorus-containing group from one compound (donor) to a nitrogenous group (acceptor).
Identifier: GO:0016775
Parent terms: is a transferase activity, transferring phosphorus-containing groups
Child terms with annotated genes: creatine kinase activity (5)
